Organism: Mus musculus (genes given as human orthologs)
Source: Harmonizome dataset MPO Gene-Phenotype Associations
Set type: phenotype
Association: gene-phenotype associations from phenotyping studies of knockout mice
Measurement: association by various assays depending on phenotype

Genes (8):
ANGPT1 ADAM10 ITGB8 PTPRJ EPHB4 CREBBP TEK MAPK7

Set: failure of vascular branching
failure of vasculature to form divisions (offshoots) (Mammalian Phenotype Ontology, MP_0000264)
Link: http://www.informatics.jax.org/searches/Phat.cgi?id=MP:0000264
